autosomal recessive limb-girdle muscular dystrophy type 2D
Homo sapiens, GenCC gene-disease validity submissions

Identifier: MONDO:0011968

Genes (1):
- SGCA (sarcoglycan alpha): strong (autosomal recessive, Labcorp Genetics (formerly Invitae)) PMID:9192266; definitive (autosomal recessive, Laboratory for Molecular Medicine); definitive (autosomal recessive, Myriad Women's Health); supportive (autosomal recessive, Orphanet) PMID:19798725 PMID:20301582; 1 more
